Organism: Homo sapiens
Source: miEAA, NPInter mature

microRNAs (75):
- hsa-miR-593-3p
- hsa-miR-20b-3p
- hsa-miR-3144-3p
- hsa-miR-4314
- hsa-miR-3121-3p
- hsa-miR-342-3p
- hsa-miR-384
- hsa-miR-500a-3p
- hsa-miR-3128
- hsa-miR-1915-3p
- hsa-miR-548d-3p
- hsa-miR-31-3p
- hsa-miR-502-3p
- hsa-miR-613
- hsa-miR-101-3p
- hsa-miR-548l
- hsa-miR-3148
- hsa-miR-124-3p
- hsa-miR-106b-3p
- hsa-miR-93-3p
- hsa-miR-219a-1-3p
- hsa-miR-524-3p
- hsa-miR-1257
- hsa-miR-106a-3p
- hsa-miR-1178-3p
- hsa-miR-506-3p
- hsa-miR-369-3p
- hsa-miR-21-3p
- hsa-miR-4282
- hsa-miR-3163
- hsa-miR-548k
- hsa-miR-892b
- hsa-miR-7-2-3p
- hsa-miR-224-3p
- hsa-miR-552-3p
- hsa-miR-203a-3p
- hsa-miR-1305
- hsa-miR-519d-3p
- hsa-miR-29b-2-5p
- hsa-miR-146a-3p
- hsa-miR-376c-3p
- hsa-miR-216a-3p
- hsa-miR-371a-3p
- hsa-miR-20a-3p
- hsa-miR-545-3p
- hsa-miR-4251
- hsa-miR-146b-3p
- hsa-miR-766-3p
- hsa-miR-513a-3p
- hsa-miR-144-3p
- hsa-miR-651-5p
- hsa-miR-551b-3p
- hsa-miR-548c-3p
- hsa-miR-2117
- hsa-miR-92b-3p
- hsa-miR-338-3p
- hsa-miR-323a-3p
- hsa-miR-520d-3p
- hsa-miR-2054
- hsa-miR-17-3p
- hsa-miR-549a-3p
- hsa-miR-744-3p
- hsa-miR-29c-3p
- hsa-miR-29a-3p
- hsa-miR-125a-3p
- hsa-miR-302f
- hsa-miR-656-3p
- hsa-miR-548n
- hsa-miR-612
- hsa-miR-890
- hsa-miR-526b-3p
- hsa-miR-223-3p
- hsa-miR-4310
- hsa-miR-1285-3p
- hsa-miR-1911-3p

microRNA set: SIKE1
